Organism: Pseudomonas aeruginosa PAO1
Source: Gene Ontology annotations
Aspect: biological process
Evidence codes: IEA electronic annotation

Genes annotated directly: involved in, IEA (6):
- lysC (aspartokinase)
- asd (aspartate-semialdehyde dehydrogenase)
- metE (5-methyltetrahydropteroyltriglutamate--homocysteine methyltransferase)
- pabC (4-amino-4-deoxychorismate lyase)
- PA3116 (aspartate-semialdehyde dehydrogenase)
- proB (gamma-glutamyl kinase)

Further genes annotated to more specific terms (131):
alr, arcB, argA, argB, argC, argE, argF, argG, argH, argJ, aruC, aruI, carA, carB, cysB, cysE, cysH, cysK, cysM, dadX, dapA, dapB, dapE, dapF, gabP,
gcl, gdhA, glnA, gltB, glyA1, glyA2, glyA3, hisA, hisB, hisC1, hisC2, hisD, hisE, hisF1, hisF2, hisG, hisH1, hisH2, hisI, hom, ilvA1, ilvA2, ilvC, ilvD, ilvE,
ilvH, ilvI, leuA, leuB, leuC, leuD, lysA, metF, metH, metXS, metY, metZ, PA0130, PA0131, PA0132, PA0317, PA0335, PA0399, PA0400, PA0530, PA0846, PA0902, PA1061, PA1089, PA1214,
PA1217, PA1417, PA1566, PA2035, PA2040, PA2084, PA2104, PA2828, PA3139, PA3356, PA3459, PA3506, PA3602, PA3659, PA4180, PA4350, PA4715, PA4836, PA4939, PA4960, PA5184, PA5390, PA5508, PA5522, PA5547,
pabB, panD, pheA, pheC, phhA, phhC, phnA, phnB, phzE1, phzH, proA, proC, putA, sahH, selA, selD, serA, serC, serS, spuB, spuI, thrB, thrC, thrH, trpA,
trpB, trpC, trpD, trpE, trpF, trpG

GO term: amino acid biosynthetic process
The chemical reactions and pathways resulting in the formation of amino acids, organic acids containing one or more amino substituents.
Identifier: GO:0008652
Synonyms: amino acid anabolism; amino acid biosynthesis; amino acid formation; amino acid synthesis; cellular amino acid biosynthetic process
Parent terms: is a amino acid metabolic process; is a biosynthetic process
Child terms with annotated genes: L-histidine biosynthetic process (14); alanine biosynthetic process (5); L-ornithine biosynthetic process (1); 4-aminobenzoate biosynthetic process (1); aspartate family amino acid biosynthetic process (25); serine family amino acid biosynthetic process (23); pyruvate family amino acid biosynthetic process (16); glutamate family amino acid biosynthetic process (29); L-homoserine biosynthetic process (3); L-selenocysteine biosynthetic process (3); L-citrulline biosynthetic process (2); beta-alanine biosynthetic process (4); nicotianamine biosynthetic process (1); amino acid salvage (2); ornithine lipid biosynthetic process (1); erythrose 4-phosphate/phosphoenolpyruvate family amino acid biosynthetic process (17)
